glomerular endothelium fenestra
Canis lupus familiaris, Gene Ontology annotations

A large plasma membrane-lined circular pore that perforates the flattened glomerular endothelium and, unlike those of other fenestrated capillaries, is not spanned by diaphragms; the density and size of glomerular fenestrae account, at least in part, for the high permeability of the glomerular capillary wall to water and small solutes.

Identifier: GO:0036053
Synonyms: GEnC fenestration; glomerular endothelial cell fenestration
Parent terms: is a pore complex
Aspect: cellular component
Evidence codes: ISS sequence or structural similarity

Genes annotated directly (1):
- CD34 (CD34 molecule): part of, ISS
